# hypothalamus gonadotrophin-releasing hormone neuron development

Organism: Danio rerio
Source: ZFIN single-gene phenotypes, by affected structure or process
Aspect: biological process

The process whose specific outcome is the progression of a hypothalamus gonadotrophin-releasing hormone neuron over time, from initial commitment of its fate, to the fully functional differentiated cell.

Genes whose perturbation gives this phenotype (2):
- igsf10 (immunoglobulin superfamily, member 10): (decreased occurrence) zf103Tg + MO2-igsf10 ZDB-PUB-160504-9; (decreased occurrence) zf103Tg + MO1-igsf10 ZDB-PUB-160504-9
- lgr4 (leucine rich repeat containing G protein-coupled receptor 4): (disrupted) zf103Tg + CRISPR1-lgr4 + CRISPR2-lgr4 ZDB-PUB-200606-4; (disrupted) zf103Tg + MO2-lgr4 ZDB-PUB-200606-4

Further genes annotated to more specific terms (1):
cars2

Identifier: GO:0021888
Parent terms: is a forebrain neuron development; part of hypothalamus gonadotrophin-releasing hormone neuron differentiation
Child terms with annotated genes: gonadotrophin-releasing hormone neuronal migration to the hypothalamus (3)
